Organism: Homo sapiens
Source: Harmonizome dataset GO Molecular Function Annotations 2015
Set type: molecular function

Genes (27):
- FZD10 (frizzled class receptor 10)
- FZD1 (frizzled class receptor 1)
- FRZB (frizzled related protein)
- FZD6 (frizzled class receptor 6)
- CTHRC1 (collagen triple helix repeat containing 1)
- LRP5L (LDL receptor related protein 5 like (pseudogene))
- FZD9 (frizzled class receptor 9)
- SFRP5 (secreted frizzled related protein 5)
- FZD7 (frizzled class receptor 7)
- FZD5 (frizzled class receptor 5)
- LRP5 (LDL receptor related protein 5)
- SMO (smoothened, frizzled class receptor)
- LRP6 (LDL receptor related protein 6)
- PTPRO (protein tyrosine phosphatase receptor type O)
- TRABD2B (TraB domain containing 2B)
- ROR2 (ROR family WNT receptor 2)
- SFRP2 (secreted frizzled related protein 2)
- TRABD2A (TraB domain containing 2A)
- APCDD1 (APC down-regulated 1)
- FZD8 (frizzled class receptor 8)
- SFRP4 (secreted frizzled related protein 4)
- FZD2 (frizzled class receptor 2)
- FZD3 (frizzled class receptor 3)
- FZD4 (frizzled class receptor 4)
- WLS (Wnt ligand secretion mediator)
- SFRP1 (secreted frizzled related protein 1)
- ROR1 (ROR family WNT receptor 1)

Set: wnt-protein binding
Interacting selectively and non-covalently with Wnt-protein, a secreted growth factor involved in signaling. (Gene Ontology, GO_0017147)
Link: http://amigo.geneontology.org/amigo/term/GO:0017147
